Organism: Homo sapiens
Source: Harmonizome dataset GO Molecular Function Annotations
Set type: molecular function
Association: gene-molecular function associations from curated gene annotations
Measurement: association by literature curation

Genes (10):
- ATP12A (ATPase H+/K+ transporting non-gastric alpha2 subunit)
- ATP1A1 (ATPase Na+/K+ transporting subunit alpha 1)
- ATP1A2 (ATPase Na+/K+ transporting subunit alpha 2)
- ATP1A3 (ATPase Na+/K+ transporting subunit alpha 3)
- ATP1A4 (ATPase Na+/K+ transporting subunit alpha 4)
- ATP1B1 (ATPase Na+/K+ transporting subunit beta 1)
- ATP1B2 (ATPase Na+/K+ transporting subunit beta 2)
- ATP1B3 (ATPase Na+/K+ transporting subunit beta 3)
- ATP4A (ATPase H+/K+ transporting subunit alpha)
- FXYD2 (FXYD domain containing ion transport regulator 2)

Set: sodium:potassium-exchanging atpase activity
Catalysis of the transfer of a solute or solutes from one side of a membrane to the other according to the reaction: ATP + H2O + Na+(in) + K+(out) = ADP + phosphate + Na+(out) + K+(in). (Gene Ontology, GO_0005391)
Link: http://amigo.geneontology.org/amigo/term/GO:0005391
